Signature: Bone_Heller08_693genes
Species: Homo sapiens
Database: GeneSigDB
Description: Supplementary Table 4. Genes down-regulated <-4-fold after Aza-dC  TSA and Aza-dC/TSA treatment of MM cell lines
Tissue: Bone
Study organism: Human
Platform: affy_U133A
Source paper: PMID 18172295, SuppTable41

Genes (364):
OAS1 ERO1B CTPS1 CDKN2C PSMB10 QPCT MGAT3 PPP1R16B SLC3A2 CCR1 PDK1 IFRD1 ZNF532 IFI16 CCN4 IRAG2 GTF3A SEC24D ENPP2 DNAJB9 SYNE3 SLC25A51 AUTS2 SLC19A1 INHBE
HERC4 RPL10 DNAJB1 DDX17 HLA-DRA ADGRA3 IL27RA CLIC2 IQGAP2 TRAF3IP3 NR3C1 UBE2E1 DDAH1 SLC16A6 FMNL1 DFFB CBS CD52 TNFRSF17 GADD45A KIAA1549L NSMAF ZBTB38 MARCHF6 ST6GAL1
NUDT1 PPP1R15A SRM PALM2AKAP2 SLCO4C1 E2F2 RBM3 OAS2 CCND1 NMU PFKP P2RX5 HDGF RPS19 ILF3 PBX1 TCF4 HBB RRM2 CALR IGKC DDIT3 CRBN MYBL2 SHMT2
AMY1A PAK1IP1 SNHG32 WARS1 LARP1 EIF5A LY9 SYT11 ATIC MYOM2 RFPL2 EMC1 ELAC2 CD180 CRLF2 GTSE1 CATSPER2 LY96 CLEC7A TSHR DUSP6 PDE3B CILK1 ZHX2 GGT1
PPIF RASGRP3 TAPBPL TLK1 ATF3 TPP1 CLGN MYL2 TNFRSF10D EIF4G2 SUCLG2 PMAIP1 CD44 HGF MAP1B MAFF MAGEH1 CLEC2B CNTN6 GPM6B FARP1 RPS6KA2 BCL2 FXYD5 WNT5B
ISG20 GJA1 USF2 NFIC F2RL1 MAPK13 CDKN2A KLHL21 PSAT1 DDIT4 KCNN3 UBE2J1 GAS2 SFPQ ARHGDIB GBA1 SOX11 PPRC1 ALDH3B1 PHACTR2 LRRC41 SERPINH1 AAK1 FLI1 MYCN
HOMER3 PDZK1 PLTP DCC TMED1 CDKN1B CCND2 ANK3 PSPH FNDC3A CEBPB FGFR3 TYMS RUBCNL BCL2L1 ELOVL6 IRF4 LSAMP NFE2L1 MRPS15 HSPH1 TMPRSS3 TRBV21-1 RAB15 USH2A
TMEM255A KCNK1 AK1 SMYD5 XBP1 PTPRC HMOX1 CLK1 SPCS2 PPARGC1A EYA2 IL6R SETBP1 SLC1A4 CDK5R1 SNTB1 THUMPD2 PITPNC1 APOBEC3B SERP1 BTN3A2 UFM1 RHOH NSD2 POU2AF1
PGM3 BCL3 MBNL1 SORD ST7 OGT CFLAR DST SLA CYC1 ABCE1 CD79B DCPS CBR3 LRP2BP IL2RG FABP5 PPFIBP1 OLR1 CASP1 IRF8 PHF11 ADCY7 AVEN PRTN3
ST14 EIF5 MAFG MYC RAN LAPTM5 TIMM44 TXNDC5 STAT6 NMRK2 CEACAM1 UCK2 CBX4 PIM2 SLC25A15 HSPA1B CUL1 DOCK10 TNFRSF14 PDE4D IFNAR2 IDH1 LRP8 ITGA4 DNAAF4
ABHD14A SLC7A11 S100A11 PDIA4 STAG2 FKBP11 MAP4K1 MIA2 IL21R SLC6A15 CD48 SDC1 ITGB5 SSX4 SLC38A1 FAIM CTSC ADRB2 GOT1 RHOBTB1 DNAJB12 PMF1 PLK1 PKD1 BAG3
RGS16 APOBEC3G DNAJB4 CA2 PFAS CTSH SLC7A5 NUAK1 CTBP2 ELF1 IRAK1 JCHAIN ALG8 MYB CERS2 CCR2 ATF5 MARS1 EHD3 FKBP4 HSPA5 SCD GALNT14 TRIB3 ST3GAL6
SELPLG PXDN CAPN2 POLR3E PUS1 RORA MFNG PLCL2 HSPA6 NUP210 PMM2 COPZ2 PLA2G4B SULF1 HSPD1 FAS OSBPL1A DNAJC15 MYCL MMP16 HERPUD1 BLNK PHGDH MAF STK39
SLC33A1 SH2D1A HBG1 THBS1 INPP5D HBD PITX1 PDIA6 ECPAS JMJD1C PDIA3 HSPA1A HSPE1 TRIB1 CD58 ASNS GUCY1A1 ANP32B EPB41L2 AIM2 GDF15 CDS1 CTH SUMO3 ATF4
EMP3 RRS1 CNIH3 MBP SET ITGB7 MRPL3 SLC5A3 CEBPG GSTO1 CD28 VARS1 HSPB1 EIF4EBP1
